Cell type: Monocyte-derived macrophage, Lung
Species: Mus musculus
Database: CellMarker 2.0
Papers: Soluble PD-L1 improved direct ARDS by reducing monocyte-derived macrophages. JCI insight 2019 (PMID 31829999)
Tissue: Lung
Condition: normal

Marker genes (2):
- Adgre1 (adhesion G protein-coupled receptor E1): reported as F4/80; experiment (PMID 31829999)
- Itgam (integrin alpha M): experiment (PMID 31829999)
